mRNA binding
Homo sapiens, Harmonizome dataset GO Molecular Function Annotations 2025

Interacting selectively and non-covalently with messenger RNA (mRNA), an intermediate molecule between DNA and protein. mRNA includes UTR and coding sequences, but does not contain introns. (Gene Ontology, GO_0003729)

Link: http://amigo.geneontology.org/amigo/term/GO:0003729
Set type: molecular function
Association: gene-molecular function associations from curated gene annotations
Measurement: association by literature curation

Genes (311):
A1CF, ACO1, ADARB1, AGO2, ALYREF, ANGEL1, ANGEL2, AQR, ARC, ATXN2, ATXN2L, AUH, BOLL, C1QBP, CALR, CAPRIN1, CARHSP1, CCT5, CDC40, CELF1, CELF2, CELF3, CELF4, CELF5, CELF6,
CIRBP, CLUH, CNBP, CPEB1, CPEB2, CPEB3, CPEB4, CPSF6, CPSF7, CRYZ, CSDC2, CSDE1, CSTF2, CSTF2T, CSTF3, DAZ1, DAZ2, DAZ3, DAZ4, DAZAP1, DAZL, DCP1A, DCP1B, DDX17, DDX19A,
DDX19B, DDX20, DDX23, DDX25, DDX39A, DDX39B, DDX3X, DDX3Y, DDX4, DDX41, DDX43, DDX5, DDX50, DDX53, DDX56, DDX59, DDX6, DHFR, DHFR2, DHX33, DHX36, DHX9, DNAJC5, DND1, DPPA5,
DXO, EDC3, EIF2A, EIF2S2, EIF3A, EIF3D, EIF4A1, EIF4A3, EIF4E, EIF4E2, EIF4ENIF1, EIF4G1, EIF4G2, EIF4G3, ELAVL1, ELAVL2, ELAVL4, ESRP1, ESRP2, ETF1, FMR1, FUBP1, FUBP3, FXR1, FXR2,
FYTTD1, G3BP1, G3BP2, GEMIN5, GNL3, GRSF1, HDLBP, HNRNPA0, HNRNPA1, HNRNPA1L2, HNRNPA1L3, HNRNPA2B1, HNRNPA3, HNRNPAB, HNRNPC, HNRNPK, HNRNPL, HNRNPLL, HNRNPM, HNRNPR, HNRNPU, IGF2BP1, IGF2BP2, IGF2BP3, IREB2,
KHDRBS1, KHDRBS2, KHDRBS3, KHNYN, KHSRP, LARP1, LARP4, LARP4B, LARP6, LIN28A, LIN28B, LRPPRC, LSM1, LSM14A, LSM14B, LSM8, LUC7L, LUC7L2, LUC7L3, METTL14, METTL3, MRPL12, MRPL13, MRPS7, MSI1,
MSI2, MYEF2, MYH10, N4BP1, NANOS1, NANOS2, NANOS3, NCBP1, NCBP2, NCBP3, NELFE, NICOL1, NOCT, NOVA1, NOVA2, NSRP1, NUDT16, NUDT21, NUP98, NYNRIN, PABPC1, PABPC1L, PABPC1L2A, PABPC3, PABPC4,
PABPC4L, PABPC5, PARK7, PARN, PCBP1, PCBP2, PCBP3, PCBP4, PCF11, PEG10, PIWIL1, PKM, POLDIP3, PPIE, PPP1R8, PTBP1, PTBP2, PTBP3, PUM1, PUM2, PUM3, PURB, QKI, RBFOX1, RBFOX2,
RBFOX3, RBM15, RBM15B, RBM20, RBM24, RBM25, RBM38, RBM4, RBM42, RBM44, RBM46, RBM47, RBM5, RBM8A, RBMS1, RBMS2, RBMS3, RBMX, RBMXL2, RBMXL3, RBMY1D, RBPMS, RBPMS2, RC3H1, RC3H2,
RIDA, RNF20, RNF40, RNPS1, RPL13A, RPL26, RPL35, RPL41, RPL5, RPL7, RPS13, RPS14, RPS2, RPS26, RPS3, RPS3A, RPS5, RPS7, RSL1D1, RSL24D1, SAMD4A, SAMD4B, SCAF8, SECISBP2, SECISBP2L,
SERBP1, SF1, SF3B1, SF3B6, SHFL, SHMT1, SLBP, SLC4A1AP, SLPI, SNIP1, SNRNP35, SNRNP70, SRBD1, SRRM2, SRRM3, SRRM4, SRSF1, SRSF3, SRSF7, SSB, STAU1, STAU2, SUPT5H, SYNCRIP, TARDBP,
TDRD7, TEX13A, TEX13B, TEX13C, TEX13D, THOC2, THOC5, TIA1, TIAL1, TP53, TPR, TRA2B, TUT1, TYMS, UNK, UPF3A, UPF3B, UTP23, XPO5, YBX3, YTHDC1, YTHDF1, YTHDF2, YTHDF3, ZAR1,
ZAR1L, ZC3H12A, ZC3H12B, ZC3H12C, ZC3H12D, ZC3H14, ZCCHC13, ZFP36, ZFP36L1, ZNF385A, ZNF638
